TAF9
Homo sapiens, Enrichr library BioPlex 2017

Set type: proteins that physically interact with the named protein or belong to its complex
Resource: http://bioplex.hms.harvard.edu/

Genes (10):
- ATXN7L3 (ataxin 7 like 3)
- MYCL (MYCL proto-oncogene, bHLH transcription factor)
- RPS14 (ribosomal protein S14)
- TADA1 (transcriptional adaptor 1)
- TADA2B (transcriptional adaptor 2B)
- TAF6L (TATA-box binding protein associated factor 6 like)
- TAF7L (TATA-box binding protein associated factor 7 like)
- TAF8 (TATA-box binding protein associated factor 8)
- TFEB (transcription factor EB)
- TRPC5 (transient receptor potential cation channel subfamily C member 5)
